Set: facilitator
Species: Homo sapiens
Database: Harmonizome dataset GeneRIF Biological Term Annotations
Set type: biological term
Association: gene-biological term associations from literature-supported statements describing functions of genes
Measurement: association by literature curation

Genes (26):
ACKR1 AKAP6 CD55 CD59 CDKN1A CXCL8 DMBT1 GRIA1 HTT IGF2 JAM3 LTA MEF2A MFSD2A MFSD2B MTOR NGFR NR3C1 NUB1 PLAG1 PLD2 RPS6KB1 SLC9A1 SMARCA4 TAPBP
VCP
